# odontogenesis

Organism: Macaca mulatta
Source: Gene Ontology annotations
Aspect: biological process
Evidence codes: IEA electronic annotation

The process whose specific outcome is the progression of a tooth or teeth over time, from formation to the mature structure(s). A tooth is any hard bony, calcareous, or chitinous organ found in the mouth or pharynx of an animal and used in procuring or masticating food.

Genes annotated directly: involved in, IEA (17):
- ID3 (inhibitor of DNA binding 3)
- AQP3 (aquaporin 3)
- LAMB1 (laminin subunit beta 1)
- OSR1 (odd-skipped related transcription factor 1)
- BCOR (BCL6 corepressor)
- AQP6 (aquaporin 6)
- RHOA (ras homolog family member A)
- MSX1 (msh homeobox 1)
- PITX2 (paired like homeodomain 2)
- TMT1A (thiol methyltransferase 1A)
- FGF8 (fibroblast growth factor 8)
- INHBA (inhibin subunit beta A)
- AXIN2 (axin 2)
- SP6 (Sp6 transcription factor)
- WNT10A (Wnt family member 10A)
- SSUH2 (ssu-2 homolog)
- BMP4 (bone morphogenetic protein 4)

Further genes annotated to more specific terms (25):
- AMBN (ameloblastin)
- AMELX (amelogenin X-linked)
- AMELY (amelogenin Y-linked)
- AMTN (amelotin)
- ANKH (ANKH inorganic pyrophosphate transport regulator)
- ASCL5 (achaete-scute family bHLH transcription factor 5)
- CFTR (CF transmembrane conductance regulator)
- COL1A1 (collagen type I alpha 1 chain)
- EDA (ectodysplasin A)
- FAM20A (FAM20A golgi associated secretory pathway pseudokinase)
- FAM20C (FAM20C golgi associated secretory pathway kinase)
- FOXC1 (forkhead box C1)
- HDAC1 (histone deacetylase 1)
- ITGB6 (integrin subunit beta 6)
- KLK4 (kallikrein related peptidase 4)
- KLK5 (kallikrein related peptidase 5)
- MMP20 (matrix metallopeptidase 20)
- ODAM (odontogenic, ameloblast associated)
- RELT (RELT TNF receptor)
- ROGDI (rogdi atypical leucine zipper)
- RUFY3 (RUN and FYVE domain containing 3)
- SERPINE1 (serpin family E member 1)
- SLC24A4 (solute carrier family 24 member 4)
- TSPEAR (thrombospondin type laminin G domain and EAR repeats)
- WNT6 (Wnt family member 6)

Identifier: GO:0042476
Synonyms: odontogeny; odontosis; tooth morphogenesis
Parent terms: is a animal organ morphogenesis
Child terms with annotated genes: tooth mineralization (7); odontogenesis of dentin-containing tooth (23); tooth eruption (1)
